# NCR3

Organism: Homo sapiens
Source: Harmonizome dataset Pathway Commons Protein-Protein Interactions
Set type: interacting protein
Association: protein-protein associations from low-throughput or high-throughput protein-protein interaction data
Measurement: association by data aggregation

natural cytotoxicity triggering receptor 3. The protein encoded by this gene is a natural cytotoxicity receptor (NCR) that may aid NK cells in the lysis of tumor cells. The encoded protein interacts with CD3-zeta (CD247), a T-cell receptor. A single nucleotide polymorphism in the 5' untranslated region of this gene has been associated with mild malaria suceptibility. Three transcript variants encoding different isoforms have been found for this gene.[provided by RefSeq, May 2010] (NCBI Entrez Gene Database, 259197)

Genes (4):
- BAG6 (BAG cochaperone 6)
- CD247 (CD247 molecule)
- CD59 (CD59 molecule (CD59 blood group))
- NCR3LG1 (natural killer cell cytotoxicity receptor 3 ligand 1)

Link: http://www.ncbi.nlm.nih.gov/gene/259197
